abnormality of immune system physiology
Homo sapiens, Harmonizome dataset GWASdb SNP-Phenotype Associations

A functional abnormality of the immune system. (Human Phenotype Ontology, HP_0010978)

Link: http://jjwanglab.org/gwasdb/gwasdb2/gwasdb2/go_trait/HP:0010978
Set type: phenotype
Association: gene-phenotype associations by manual GWAS curation
Measurement: genetic association by data aggregation from genome-wide association and other genetic association studies

Genes (1638):
TOMM40, NOTCH4, HLA-DQA1, BTNL2, PLCL1, HSPA1L, TAP2, IL33R, ST6GAL1, TSBP1, TNXB, IL23R, STAT4, HLA-DRA, HPR, MSH5, NCR3, GTF2I, GTF2H4, LPP, CFB, ELOVL2, IL18R1, IL18RAP, EPDR1,
CSMD1, SLC9A4, PROC, HCP5, ATG16L1, BACH2, MUC22, MICB, TNFRSF13B, HLA-DQB2, TMEM229B, PRRC2A, IKZF3, SYNE2, BLTP1, SKIC2, ETS1, FCER1A, TNFAIP3, PSORS1C1, IL13, PBX2, MGAT3, NOD2, SORCS2,
LRRC4C, CLEC16A, CARINH, DDX39B, ITGAM, RBFOX1, ZPBP2, GSDMB, SNORD48, SLC9A2, HLA-DPA1, B4GALT1, RAD50, CDH13, CRP, LST1, BLK, MACROD2, CRHR1, RORA, RASGRP3, ATXN2, SGCZ, DAB1, PPP1R12B,
CD80, NCK2, HLA-DQB1, IL2RB, SLC16A9, AIF1, PDE4D, IL1R1, ATF6B, HLA-B, ASTN2, GLI3, PTPRT, AKAP6, GLIS3, SH2B3, PTPRD, TLR1, SOX5, DNAAF10, LRP1B, PRNP, CDKAL1, GPR65, NAV2,
TNF, TNPO3, IL36R, PKD2L1, SCHIP1, HLA-C, CDSN, PRKG1, EPHA5, DYNC1I1, GPR19, SNTG1, ABCA7, CCHCR1, ARID5B, LYN, GABBR2, SMARCB1, UBE2L3, TMEM132D, RYR2, C2, GRM5, ZNF827, SNCA,
CACNA1C, RYR3, NKX2-3, LOC100506023, DYNC2H1, PSORS1C3, DAGLA, CNTNAP2, MICA, EHMT2, FAM114A1, TNFSF13, XKR6, RPS6KA2, NRG3, ROBO2, TAGAP, ELMO1, GREM2, MUCL3, SHISA6, CSMD2, TLR10, MAGI2, CACNA1E,
HCG9, PARD3B, DOCK2, ALK, SLC22A4, EIF3E, GAS7, BANK1, CTNND2, ELL2, MUC21, HECW1, FCGR2A, WHR1, DNER, MS4A6A, C6orf47, ABHD16A, FOXP1, PCDH15, POU5F1, PDSS2, XYLT1, ERBB4, MSI2,
TNIP1, ASIC2, FADS1, ZMIZ1, DUXA, ORMDL3, CREB5, CHI3L1, POLR1HASP, CRB1, LACC1, LOC100505718, ADARB2, PRKCQ, PLCB1, KIF6, NPAS3, RNF39, ATPAF1, SLC22A5, PUS10, PHACTR2, LVRN, COL22A1, TRIM26,
SLC30A8, TLR6, CDH23, IPO7, CDK14, SBF1, SCUBE1, ARHGAP31, AHI1-DT, GPSM3, GSDMA, CNTN4, KCNQ5, LRMDA, KCND3, SETBP1, GRIN2B, CEP43, MST1, BLTP3A, RAB14, HIP1, COL19A1, STAT6, SLC25A21,
SLC4A4, FGF14, NTM, ATP6V1G2-DDX39B, POLR1H, LRP2, SLC14A2, CNTRL, BAG6, ITGA11, CHD2, HPSE2, TCF19, SLC19A4P, CDKN1B, SLC22A23, LTBP1, HLA-DPB1, FHIT, WDFY4, STAT3, IL4R, CDH17, ILRUN, IL33,
CAMKMT, TENM2, LINC00299, WDR27, DAPK1, SLC8A1, PLCG2, XKR4, EPB41L2, ANK3, ACO1, ACKR1, SLC15A4, NFASC, GPC5, LRRTM4, ATP8B1, ITGB3, DYRK1A, C2CD2, ITGAX, RFT1, HCG18, GALNT14, ZNF804B,
LOC728989, EFCAB6, MGC27382, PCNX2, MAST4, KCNIP4, AAA1, TRIM31, TTC7A, TIMP2, ANKRD44, PXK, RELL1, PARVB, CFH, SEMA5A, NSMAF, PXYLP1, CHN2, PRKN, KIAA0319L, MKX, CDK2, TRPM3, STARD13,
ANO2, DLG2, CNTNAP5, WDR25, EYS, ETV6, NACC2, ATP8A1, ZNF423, TMTC1, STARD3, POU6F2, CADPS, CTNNA3, CTIF, NELL1, CACNA2D3, ABCF2, DUSP14, KANK1, GRIN2A, ANO4, DLGAP1, PMS1, CAMTA1,
VWA8, NALCN, SLIT1, AUTS2, AGBL1, DPP10, HUNK, PTPN2, TNFSF15, PHRF1, MNAT1, PDE4B, OCA2, NRCAM, PDZD2, LINGO2, PLXNA4, SLC8A3, AKAP12, PDE6C, MICAL2, MAGI1, FAM167A-AS1, UNC13C, SLC12A9,
NTNG1, PAG1, AHCYL2, HCG27, CDYL2, NRDE2, LRRC18, SIK2, ZSCAN31, TBC1D14, MAMLD1, TIMELESS, ZFPM2, PTGFR, UNC79, CTNNA2, LOC643542, HNMT, IFIH1, LINC01194, ULK4, DYSF, SYNPR, SDK2, GABRB1,
PTPRR, CACNA2D1, MORC1, KMT5B, FER1L6, FRMD4A, NAALADL2, CXCR6, ABCG1, ITLN1, ST6GALNAC3, KLF12, IL40, EFCAB14, PAK5, PDE1C, DNAH11, GALNT10, ITPR1, GRM7, PTGER3, CLU, ABCC8, ZNF385B, GPANK1,
ADGB, BARX2, BCAT1, ADAMTS12, KALRN, CAMK2D, CDK6, SLIT3, PROM1, DEPTOR, IPCEF1, LOC729911, THBS4, ENPP5, NRG1, ICOSLG, C3, HS3ST4, CYFIP2, CDH11, FKBPL, PCM1, ZFHX3, LTB, IMMP2L,
TBX1, HS3ST2, MYO10, SDK1, MTUS2, CA10, MMEL1, COL4A4, ARHGAP26, SYNDIG1, GFRA1, PLXDC2, IRF2, KDM4C, KSR2, SMAD3, PROCR, PYHIN1, PSMD3, CCSER1, CALN1, SEC13, STRN, UPP2, KIRREL3,
IRF5, GNG4, ICOS, EYA2, FRAS1, SPRED2, NCAM2, FAM135B, TEK, TPRG1, YWHAZ, MTHFD2L, FOXN3, CHODL, ANO3, AFF1, PLEK, LPIN2, PGAP3, CD2AP, GRIK1, PHEX, MEX3C, CNTN5, SCD5,
LAMB1, ANTXR1, ZHX2, ELF1, ARHGAP10, BCO2, FBLN1, NELFE, WDR36, UQCC2, RAI14, CPNE4, ATF3, NKAIN2, CYRIB, RANBP3L, RSU1, ZSWIM5, SORBS2, MED24, C6orf15, DPYD, DGKB, AGBL3, IL6R,
IRAK4, CREBL2, JAZF1, PCLO, PDE11A, SLC2A13, FMN2, CLDN10, WNT2, SPIRE1, SLC38A10, SLC15A1, DDR1, FSTL5, HAVCR1, UBE2QL1, LINC00486, RECK, HLA-DOB, APOM, CACNA1I, TRIM9, CDH12, COL28A1, ABI3BP,
GCKR, GFRA3, MAN1C1, CELF2, SNX31, RAB6B, GAB1, RPS11, PSAP, IL12RB2, PRR16, CACNB2, NDUFB6, TENM1, DNAH3, PTCHD1, SEPHS1, DIP2C, NMNAT2, ERBB2, HCG26, SUPT20H, ATG5, LY6G5B, GNL1,
SV2B, FLCN, SRPX, ICA1, ALG5, SLC6A20, FXR2, DENND1B, ALDH1L2, SAMD9L, LAMB4, CD247, TCAP, ANKS1A, COL1A2, KLHL5, UBE2D2, DCHS2, MX1, GOLGA3, DNAJC6, FKBP6, NEDD4L, MECOM, BCAS3,
SENP3, NBEA, SGK1, EGF, CEP131, FADS3, OR12D3, SLC4A5, STIMATE-MUSTN1, FOXP2, RUNX1, CYP2C8, ZSCAN26, AVEN, ZNF112, SRP9, LRRC3C, DGKI, LAMC2, ARMC3, HLA-A, LINC00305, LRP1, ATRNL1, CLRN1-AS1,
RALGAPA2, SLC26A11, CHRNA2, BICRA, RASAL2, ZBTB39, FAM171B, GRB2, LRP2BP, HTR2A, BOC, ABCC4, ABHD17C, GRM8, CCDC62, LOC100129636, SLC26A7, GPSM2, ENTPD6, TRIM5, MYH7B, WWP2, VAV2, MCM8, STAB2,
CYP7B1, ADAMTS20, CRIM1, IL5RA, TRIM10, EPAS1, STXBP5, IL2, CLCA1, BANP, PNMT, PADI2, FEN1, BNC2, SAMM50, KCNG4, SEMA3E, RNF220, DMD, CRTAC1, USP15, CHAT, RAMP1, PDZRN4, SGSM1,
EEIG2, ITPR3, BBS5, ACADM, EPB41L4A, WTAP, NPY1R, HIVEP3, ATP11AUN, ADAM18, NEDD9, GRK4, SMYD1, SMYD2, EPS15, DGKZ, DSCAM, AGFG1, ZBTB38, IGF2BP3, CACNB1, LOC286190, DCUN1D5, DCBLD2, CPNE8,
DACH1, LEF1, CCDC40, ATG3, TMEM132B, UBE2R2, PCDH9, YDJC, NOS2, NR1I2, UBE4A, FGD4, PNPLA6, AUH, PLA1A, ABCF1, CALCB, KIAA0825, RALGPS1, HLA-DMA, COL26A1, UPK1B, OXR1, DPH2, ABCC9,
STPG2, RIMS2, LOC100287329, SORBS1, ADIPOR2, TRIM6, AOAH, SKI, SLC29A3, DCLK1, NTNG2, DNAH5, NAA60, GJA1, ANGPT1, RTCB, LINC00469, MDC1, SORCS1, CDHR3, RHPN2, CLCC1, NSL1, TRIM44, ERBB3,
PRR34, RIMS1, SOCS6, KCNQ1, TACC2, PCSK5, ADRA1B, PPP1R18, MCCD1, EMC8, PSORS1C2, ABI3, JAKMIP1, TOPAZ1, AGR2, ZNF732, EVI5L, LOC100505940, LOC100506371, RXRG, CDK18, DNAJC1, LBR, PLD5, ZNF665,
EIF2B4, SPSB1, REC114, MKLN1, ZNF229, IGHMBP2, NFATC1, FGF12, PGM2, CRACR2A, ACE, COQ6, ANXA6, ST3GAL1, SPATS2L, FADS2, ANGPTL2, LGR4, IGSF3, ABL2, TSLP, CMTM8, TMEM182, LBP, SLC26A3,
FMNL2, PIK3AP1, SLC12A1, FRY, CNTN1, GPM6A, SUCLG2, LTA, CARMIL3, KCNH8, ITLN2, SFTA2, MACIR, BCO1, MYO1D, MYRF, LY6G6C, THSD4, NFIA, HLCS, STARD3NL, MDGA2, ZFP90, USH2A, GRM3,
G2E3, ANKS3, CNN1, MPRIP, APOBEC4, FAS, MTSS1, LOC100132735, ZNF521, KCNMA1, SAMD12, VMP1, TMEM61, BRD2, FARS2, SPTA1, LIPC, PPP1R14C, SLC5A7, TSHZ2, TSHR, PKP4, CHN1, SHC4, EMC1,
TCP1, ANKRD30A, LRFN5, CYBRD1, CPEB4, SYT9, ABCB9, OR4A15, NEGR1, MFHAS1, DNAH10, FAM174B, TAF3, SLC24A2, SEZ6L2, SLCO5A1, TGFBRAP1, GPR158, HMGXB3, MYO7B, ABCC6, ZDHHC19, MOB3B, DNAL4, CEP170B,
BEND7, HLA-DRB1, GNA13, TENM4, AHRR, BTN2A1, PLAAT5, THSD7B, PGAP4, SNTG2, TMEM255B, PC, SYNPO2, PRKD1, IGFBP7, MAVS, TLN1, SYNGR1, TMC2, BCR, MON2, TTLL2, ATF6, LOC100132731, LOC643962,
RAB10, HRH1, FRMD6, TENT2, DNASE2B, PROX2, ZNF71, PTPRU, HSPA1B, PGBD1, ABTB3, CLASP2, TMEM108, FZD3, ENPP4, ANGPT2, HCG23, CUL3, SERPINA1, SCAP, TYW1B, IFI44L, FTO, TATDN3, VPS13C,
XPR1, EMC9, SPON1, PNOC, UMODL1, PLCH1, PRICKLE2, BORCS8-MEF2B, PTPRN2, RAB3C, MEGF10, CPS1, UBAP2, ANKRD27, C1orf174, CR1, HLA-H, ZMYND8, TSNARE1, KAZN, CD82, STYK1, RPL7, MRPS23, SGCB,
JMJD1C, VARS2, DCAF4, GRM4, PPP1R11, TRIM15, PELI2, ZNF571, NLN, TLL1, PCSK6, SLC3A1, UNC5C, RFC4, CHD4, CELF3, TRAP1, DLC1, PARS2, KIF18B, ARHGAP8, PRKCE, ALG9, CRYAB, CENPP,
CADM2, TMCO1, FAM227B, CD226, HLA-J, SRCIN1, WAPL, FLOT1, PRKAR1B, CPNE2, LOC728730, S1PR1, MAML3, PRPH2, TLE1, SUGCT, HMCN2, CASC2, TUBB, MAP3K1, HDAC4, ITGB5, CYP1B1, TLR8, MAP3K7,
CASR, RSPO2, PHLPP1, SRD5A2, GFOD1, ZNF772, CPEB1, LINC00466, LOC100506272, PADI3, YTHDC1, SEZ6L, PSMC1, MYH2, TRDN, TNR, LIMCH1, AKNAD1, ACBD6, CNGB3, CDH1, CDK4, ZMYM6, EPHX1, OSBPL1A,
CES5A, MRTO4, SLCO1C1, TBC1D4, DNAH12, HSF2BP, PTPRJ, ARHGAP6, MTMR12, ABLIM3, TBC1D1, OR2L13, SBF2, RAPGEF2, ADAMTS9-AS2, PCOLCE2, EIF2AK1, MYO5A, TEAD1, C8orf74, WHRN, SSTR2, ENTPD3-AS1, CSGALNACT1, BCL2L11,
ANK2, TCF7L2, DOT1L, HACD1, HMGCS2, FLT1, SHANK2, RAB39A, GUCY2EP, SLC38A6, TBC1D31, ZNF33A, CDC42BPA, UBOX5, FRA10AC1, MME, ATP8A2, MBTPS2, ADD2, TC2N, TSC1, ATG2B, LRRC72, TMEM131L, WSB1,
EIF3J, AKIRIN2, BMAL2, CCRL2, CD86, VSIG10, SRBD1, SUSD1, SULF1, GRHL2, PUM1, SLC22A1, CDYL, MYH11, TTLL9, SLC35A1, BCAR3, ZNF385D, XPA, KCNMB2, LINC00426, SYN3, ANKMY2, UGT2B7, NMU,
VGLL4, NCKAP5, PSAT1, ITGB8, CMC1, PLAAT3, UBXN11, COX10, CSRP2, ZDHHC17, SMARCA4, FOXK1, MICU2, ENTREP2, CARD14, ASNS, KIAA0930, MAK, NOP14, LOC100507377, AKT1, HTT, TPP2, DOCK5, MSRB3,
MYOM3, SAMD4A, RAB5B, NTF3, KLHL18, PLCD3, BMPER, MRPL18, UBASH3B, NCOR2, ATP6V1E2, LINC00862, GRID2, WIF1, A4GALT, FSTL4, PVT1, PODXL, COP1, GRIK2, ACTG1, NTN4, OR9Q1, SCFD2, GCOM1,
KCNAB1, SMAD6, DNHD1, LAMC3, HS1BP3, LOXL2, NRP1, SPP2, SLC2A9, SCARA5, XPO5, CAPN10, NRXN1, SRGAP3, KIF13B, PLS1, PPM1A, ATPAF2, SLCO3A1, LYPD4, GALNT11, FILIP1, NUDCD1, CEP68, IL1RAPL2,
NOL8, GRHL1, DZANK1, MALRD1, NCOA6, B4GALNT3, CHMP4C, ZNF585B, SCLT1, ACADL, PPP2R2B, BMPR1B, PLAC1, PIK3IP1, HS3ST3A1, DBNL, ENOX1, PPP2R1B, TMEM181, REEP5, GNA14, PAX3, GABRR2, CLCN2, SEC24D,
RBL2, CSTA, FHAD1, LOC100129620, TSPAN11, MYLK, MS4A14, TBC1D22A, BUD23, BRINP2, COL27A1, HK2, GAS2, DPYSL2, KRT7, SGIP1, COL23A1, RFC3, TGFB1, FAM107A, DOCK10, CPLX2, COL12A1, OTUB2, CPQ,
AKR1C3, ANGPTL5, APOLD1, MYH4, VWA7, KCNC1, ERICH6B, TNN, PRKCB, MTFMT, TTC27, CDCA8, PTPRM, TNKS, ARAP2, RPL14, MINDY3, R3HCC1L, ENTPD3, FAT4, XDH, LSM4, CPE, LRRC7, ZNF514,
ZNF2, DRC3, PPM1H, FRMPD4, P3H2, SLX4IP, ADAM12, UBA6, PROX1-AS1, SLC38A9, C2orf42, PCDH7, FANCE, ITPR2, LOC440600, MTCL1, SASH1, LDB2, TBX4, GRAP2, USP47, ATP2B4, ADGRL4, PARD3, EP300,
FSIP1, AP1B1, ITGB2, PDLIM5, KRT23, ATXN7L1, HTRA3, MLLT3, SHROOM3, TECTB, ARSG, SLC6A19, RASGRF2, ZNF639, PPFIBP1, SLC7A11, ADGRB3, PRSS55, NXPH2, LEKR1, LRRC43, LRRC3B, CIITA, TSSK3, RHOT1,
COLEC12, CCDC6, RBBP8NL, ATP6V1A, TMEM63A, FAM78B, MYH13, HEPH, ADORA1, STK32A, PHC1, ATP6V0D2, TNS3, IARS1, TTC13, COL5A3, CPA6, LOC100128993, CYFIP1, ABCB10, MCHR2, VSNL1, MAP2, TBATA, CCDC149,
ISM2, PDE9A, ODAD2, ANKRD6, POLI, SYNJ2, NLRP9, ADAMTS18, EDAR, CPM, ULK2, OPCML, CCDC146, TG, BRCC3, BDNF, TRIM42, ATP7B, PKNOX2, SMARCAL1, NYAP2, FIG4, CAPN13, FAM162A, TOP6BL,
RGS5, FAXC, EXOC6, NR1D1, NWD2, ECT2L, REPS2, PCSK2, EFNA5, TBX20, ARFGEF3, IL2RA, ABLIM1, VSTM2A, CNTNAP4, KLHL1, IRF8, SGMS1, ERAP1, ECM2, SRPK1, DCC, IPO8, SLC9A9, ZNF490,
SOX6, PTPA, ATP2B3, ASAH1, ZFHX4, NBAS, ADAMTS17, IQGAP3, TMPRSS7, TMEM51, RAP1A, KCNK9, HMBOX1, METTL14, LRRC66, OR2C1, HPN, NDUFB7, PDE8A, HYI, RASA1, DRD2, CD55, RALGAPB, NRP2,
PINX1, DNMT3B, TIMMDC1, SRC, SPHKAP, ZNF318, HECW2, ADCK1, RAB3B, SPTLC3, C17orf78, TRIO, FBXO10, HIC2, SLC1A3, AP2A1, GCK, SWI5, HAO2, TMCO4, BEND5, DSC3, MYT1, C8orf34, LARP6,
C15orf40, PREX1, SCNN1A, TRPV4, MBNL2, MTMR6, CPA1, HTR3B, RNF175, GSK3B, FOCAD, LOC100129345, GRK5, ALG8, KCNIP1, PPP2CA, KIAA1671, GLB1L3, OR52N2, WDR64, BEND4, MOG, WRN, ZFP30, KCNIP3,
SOX13, PGLYRP4, TRHR, LOC285692, ABCA9, DLGAP2, OR10J1, RNF130, BEST1, CHST11, NAA50, ITGBL1, AIG1, PTCHD4, CSNK1G1, SLC47A1, DYNC1H1, RELN, ADCY5, TRIM40, ASTL, LY86-AS1, LHFPL5, B4GALT6, PTPRK,
DNAI7, RBMS3, EVC, GABRR1, PRR5, LARS2, SH3TC2, RAB31, IGSF21, SKINT1L, ATP9A, GALNTL6, TRIM55, CFAP95, PDE8B, PLCXD3, ESRRG, TANC2, PHGDH, LOC100506985, VDAC2, CELSR1, PRRX1, ELP2, AK8,
PPM1K, PLD1, TREML4, MROH9, SIRAL2, UBTD1, PSTPIP2, GRIP1, PKD1L2, LIPN, GDE1, CLEC3B, TMBIM4, SMC1B, CGN, GSTA4, ADCY9, MIR100HG, LOC441204, RAPGEF4, TGIF1, DPY19L1P1, LRRC1, GPATCH4, NBEAL2,
INO80C, SLMAP, C1orf21, ZDHHC13, LBH, PLEKHH2, NPSR1, ABAT, MS4A10, AKAP13, TIMM44, WIPF3, CACUL1, ACTA2, SPATA31E1, ETV5, ST6GALNAC4, MSRA, PARP9, EFL1, ZNF667, LAMA1, MTHFD1, MEOX2, RERG,
LEPROTL1, TMLHE, PITPNC1, LAMC1, ZNF415, FAM168A, LRRC8D, LYPD6, DPY19L1, OR10G3, PTPDC1, GSDME, NCAPH2, NTN1, CLIP1, COG6, CPPED1, APPL2, GPX3, AGGF1, RDH12, FHIP2A, CFTR, TMEM87B, ZFYVE1,
NECAB2, MPPED2, JPH3, DERL1, TBC1D16, STRA8, PID1, STK32B, KIF26B, SUSD6, ITPKB, BCL11B, CNBD1, FUT9, NOC3L, COL14A1, PKP1, LHX8, HDLBP, LNX1, DCDC2, VTI1B, STXBP5L, RSPH9, NUP155,
INPP5K, RAC2, RALYL, OSMR, GBE1, LOC440704, ASB15, ERC2, ADGRB1, BSPRY, MICAL3, C6, MCTP2, MEDAG, ERICH1, ZFP64, GNPTAB, LOXL4, COBL, PTPRG, CARM1, CRHR2, AHI1, GNG12, CD28,
TRAPPC12, MYO3B, EFCAB8, PLA2R1, P2RX7, ATL2, TRAF1, CYP8B1, DNAJC24, GSG1L, ZFYVE28, NCALD, EIF3H, SCN4B, ADCY2, RASSF3, GEMIN7, RASSF2, CPVL, NIPAL1, ASB9, CEACAM6, BAZ2B, NAA38, REPS1,
GRAMD2B, ANKFY1, NPC1, LCLAT1, STX8, NRTN, MBOAT1, UBE2G1, CYP19A1, VCL, FCHSD1, C19orf38, NLRP12
